Compound: Deoxycorticosterone acetate
Species: Homo sapiens
Database: DSigDB
Evidence: PubChem bioassay activity

Targets (4):
- AR (androgen receptor): Potency 0.0301 uM; Ratio Potency (uM) 0.0301065 uM; Potency 9.4392 uM
- CHRM4 (cholinergic receptor muscarinic 4)
- ESR1 (estrogen receptor 1): Potency 4.2163 uM
- NR3C1 (nuclear receptor subfamily 3 group C member 1): Potency 0.8485 uM
